Organism: Homo sapiens
Source: Enrichr library Rummagene transcription factors
Set type: gene sets mined from supplementary tables of open-access papers
Resource: https://rummagene.com/

Genes (95):
ACTR3, ACYP1, ADAMTSL3, ALOX12, ANGPT2, ANO4, AOC3, ARL6IP1, ASB7, ASB8, ASPN, AVL9, BAX, CA1, CCT5, CD34, CDKL2, CDR2, CFH, CLPX, COG4, COL1A1, COL1A2, COL6A3, CREB3L2,
CRIPT, CYRIA, DCTN5, DCUN1D3, DOK6, DUSP1, ERCC3, FASTKD1, FMOD, GFRA2, GOLM2, GSG1, GSK3A, GSTT1, H2AC21, HEBP2, HMGB2, ID1, IPO13, ISLR, ITIH2, LIMK1, LMF1, LPL, MANBA,
MAT2A, MED9, METAP1, MFAP4, NCOA5, NDRG1, NKIRAS1, NUAK1, OCIAD2, PCYOX1, PDE6B, PPME1, PXN, RCAN1, RELL2, RGS1, RIPOR2, RNMT, RPUSD3, RSRC1, SAV1, SBNO1, SERPIND1, SERPINE1, SLC13A4,
SLC16A3, SLC22A6, SLC25A19, SLC6A13, SNN, SNRPB2, SSBP1, STRN, SYPL1, SYT4, TCF7L1, TMEM129, TRAPPC10, TRAPPC4, TRPM3, TTLL7, ZFP36, ZNF473, ZNF641, ZNF800

Gene list: PMC6070530-41398 2018 200 MOESM3 ESM.xlsx-regional Cluster PFC-MSC-age-bin 6 MSC
Study: PMC6070530
